Compound: 3jya
Species: Homo sapiens
Database: DSigDB
Evidence: kinase inhibitor profiling, Roche panel

Targets (1):
- PIM3 (Pim-3 proto-oncogene, serine/threonine kinase): Ki 12.5893 nM
